cataract 50 with or without glaucoma
Homo sapiens, Rat Genome Database disease ontology annotations

A cataract characterized by pediatric or early-onset cataract, with more than half of affected individuals exhibiting high-tension glaucoma and that has material basis in heterozygous mutation in the TRPM3 gene on chromosome 9q21.12-q21.13.

Identifier: DOID:0061367
Synonyms: CTRCT50
Parent terms: is a autosomal dominant disease; is a glaucoma; is a cataract
Evidence codes: IAGP association of genotype and phenotype

Genes annotated directly (1):
- TRPM3 (transient receptor potential cation channel subfamily M member 3): IAGP from ClinVar; IAGP from OMIM; IAGP from ClinVar PMID:25741868
